Organism: Homo sapiens
Source: Harmonizome dataset GO Biological Process Annotations 2023
Set type: biological process
Association: gene-biological process associations from curated gene annotations
Measurement: association by literature curation

Genes (53):
ABCD1, ABCD2, ABCD3, ABCD4, ACAA1, ACAA2, ACAD10, ACAD11, ACADM, ACADS, ACAT1, ACAT2, ACOX1, ACSM1, ADH4, ADH5, ADH7, ADIPOQ, ADIPOR1, ADIPOR2, ALOX12, ALOX15, AUH, BDH2, CPT2,
CROT, CYP4F2, CYP4V2, DECR1, ECHDC1, ECHDC2, ECHS1, ECI1, ECI2, EHHADH, HACL1, HACL2, HADHA, HADHB, HAO1, HAO2, HSD17B10, HSD17B4, MCAT, MTLN, PEX13, PEX2, PHYH, PPARD, PPARGC1A,
SCP2, SLC25A17, SLC27A2

Gene set: fatty acid oxidation
The removal of one or more electrons from a fatty acid, with or without the concomitant removal of a proton or protons, by reaction with an electron-accepting substance, by addition of oxygen or by removal of hydrogen. (Gene Ontology, GO_0019395)
Link: http://amigo.geneontology.org/amigo/term/GO_0019395
